Organism: Homo sapiens
Source: miEAA, GO Annotations indirect mature

microRNAs (169):
hsa-let-7a-2-3p, hsa-let-7b-5p, hsa-let-7e-5p, hsa-let-7g-3p, hsa-let-7g-5p, hsa-miR-100-5p, hsa-miR-106a-3p, hsa-miR-106a-5p, hsa-miR-106b-5p, hsa-miR-1179, hsa-miR-1183, hsa-miR-1200, hsa-miR-122-3p, hsa-miR-1236-3p, hsa-miR-1237-3p, hsa-miR-1247-3p, hsa-miR-1248, hsa-miR-1281, hsa-miR-129-5p, hsa-miR-1304-3p, hsa-miR-1307-3p, hsa-miR-141-5p, hsa-miR-142-3p, hsa-miR-148a-3p, hsa-miR-148b-3p,
hsa-miR-150-5p, hsa-miR-153-3p, hsa-miR-17-5p, hsa-miR-181b-5p, hsa-miR-181d-5p, hsa-miR-186-3p, hsa-miR-18a-3p, hsa-miR-191-3p, hsa-miR-1911-3p, hsa-miR-1913, hsa-miR-193a-3p, hsa-miR-193b-3p, hsa-miR-1976, hsa-miR-200a-3p, hsa-miR-205-5p, hsa-miR-20a-5p, hsa-miR-20b-5p, hsa-miR-21-5p, hsa-miR-212-5p, hsa-miR-218-5p, hsa-miR-219a-1-3p, hsa-miR-22-3p, hsa-miR-26b-5p, hsa-miR-302a-3p, hsa-miR-302b-3p,
hsa-miR-302b-5p, hsa-miR-302c-3p, hsa-miR-302d-3p, hsa-miR-302d-5p, hsa-miR-302e, hsa-miR-3152-3p, hsa-miR-3174, hsa-miR-3177-5p, hsa-miR-320a-3p, hsa-miR-324-3p, hsa-miR-328-3p, hsa-miR-34a-5p, hsa-miR-3677-5p, hsa-miR-3680-3p, hsa-miR-372-3p, hsa-miR-373-3p, hsa-miR-374c-3p, hsa-miR-4252, hsa-miR-4275, hsa-miR-4284, hsa-miR-4324, hsa-miR-4424, hsa-miR-4433b-3p, hsa-miR-4436a, hsa-miR-4460,
hsa-miR-4485-5p, hsa-miR-4509, hsa-miR-450b-5p, hsa-miR-452-3p, hsa-miR-4638-5p, hsa-miR-4645-5p, hsa-miR-4668-5p, hsa-miR-4673, hsa-miR-4682, hsa-miR-4691-5p, hsa-miR-4699-3p, hsa-miR-4707-3p, hsa-miR-4722-3p, hsa-miR-4727-3p, hsa-miR-4731-5p, hsa-miR-4733-3p, hsa-miR-4742-5p, hsa-miR-4744, hsa-miR-4757-5p, hsa-miR-4772-3p, hsa-miR-4778-3p, hsa-miR-4793-5p, hsa-miR-4798-5p, hsa-miR-5000-3p, hsa-miR-507,
hsa-miR-5089-5p, hsa-miR-512-3p, hsa-miR-5193, hsa-miR-5196-3p, hsa-miR-519d-3p, hsa-miR-520a-3p, hsa-miR-520b-3p, hsa-miR-520c-3p, hsa-miR-520d-3p, hsa-miR-520e-3p, hsa-miR-520g-3p, hsa-miR-520h, hsa-miR-526b-3p, hsa-miR-544b, hsa-miR-548a-3p, hsa-miR-548ae-3p, hsa-miR-548ah-3p, hsa-miR-548aj-3p, hsa-miR-548am-3p, hsa-miR-548aq-3p, hsa-miR-548ar-3p, hsa-miR-548av-3p, hsa-miR-548az-3p, hsa-miR-548e-3p, hsa-miR-548f-3p,
hsa-miR-548j-3p, hsa-miR-548u, hsa-miR-548x-3p, hsa-miR-557, hsa-miR-5589-5p, hsa-miR-571, hsa-miR-595, hsa-miR-6072, hsa-miR-619-5p, hsa-miR-642a-3p, hsa-miR-642b-3p, hsa-miR-648, hsa-miR-6506-5p, hsa-miR-6515-3p, hsa-miR-652-3p, hsa-miR-660-3p, hsa-miR-670-3p, hsa-miR-6727-3p, hsa-miR-6741-3p, hsa-miR-6744-3p, hsa-miR-6747-3p, hsa-miR-6749-3p, hsa-miR-6753-5p, hsa-miR-6778-3p, hsa-miR-6790-3p,
hsa-miR-6791-3p, hsa-miR-6792-3p, hsa-miR-6798-5p, hsa-miR-6807-5p, hsa-miR-6809-5p, hsa-miR-6821-3p, hsa-miR-6829-3p, hsa-miR-6868-3p, hsa-miR-6870-3p, hsa-miR-6878-3p, hsa-miR-6881-3p, hsa-miR-6890-3p, hsa-miR-6891-3p, hsa-miR-7161-5p, hsa-miR-8084, hsa-miR-877-3p, hsa-miR-891b, hsa-miR-92a-3p, hsa-miR-93-5p

microRNA set: regulation of tolerance induction (GO:0002643)
